Barber-Say syndrome
Drosophila melanogaster, Alliance of Genome Resources disease annotations

A syndrome characterized by d by the association of excessive hair growth (hypertrichosis), papery thin and fragile (atrophic) skin, outward turned eyelids (ectropion) and a large mouth (macrostomia). It is that has material basis in heterozygous mutation in the TWIST2 gene on chromosome 2q37.

Identifier: DOID:0060549
Synonyms: BBRSAY; BSS; hypertrichosis, atrophic skin, ectropion, and macrostomia
Parent terms: is a syndrome; is a hypertrichosis; is a eyelid disease; is a Skin Abnormalities; is a Hypertelorism; is a Hirsutism; is a Macrostomia
Evidence codes: IEA electronic annotation

Associated genes (1):
- twi (twist): implicated via orthology, IEA based on TWIST2 (Hsa)
